Organism: Mus musculus
Source: Gene Ontology annotations
Aspect: molecular function
Evidence codes: IDA direct assay; IEA electronic annotation; ISO sequence orthology

Genes annotated directly (2):
- Cd300e (CD300E molecule): enables, IDA (has input sphingomyelin) PMID:29358324
- Slc6a4 (solute carrier family 6 (neurotransmitter transporter, serotonin), member 4): enables, ISO; IEA

GO term: cocaine binding
Binding to cocaine (2-beta-carbomethoxy-3-beta-benzoxytropane), an alkaloid obtained from dried leaves of the South American shrub Erythroxylon coca or by chemical synthesis.
Identifier: GO:0019811
Parent terms: is a cation binding; is a heterocyclic compound binding
